# phosphoglycerate kinase activity

Organism: Sus scrofa
Source: Gene Ontology annotations
Aspect: molecular function
Evidence codes: IBA biological aspect of ancestor; IEA electronic annotation; ISS sequence or structural similarity

Catalysis of the reaction: 3-phospho-D-glycerate + ATP = 3-phospho-D-glyceroyl phosphate + ADP + H+.

Genes annotated directly (2):
- PGK1 (phosphoglycerate kinase 1): enables, IEA; IBA; ISS
- PGK2 (phosphoglycerate kinase 2): enables, IEA; ISS; IBA

Identifier: GO:0004618
Parent terms: is a kinase activity; is a phosphotransferase activity, carboxyl group as acceptor
